# Fc Epsilon Receptor I Signaling in Mast Cells

Organism: Homo sapiens
Source: SMPDB, Enrichment Map gene sets

Genes (42):
AKT1, BTK, CSF2, FCER1A, FCER1G, FYN, GAB2, GRB2, HRAS, IGHE, IL13, IL3, IL4, IL5, INPP5D, KRAS, LAT, LCP2, LYN, MAP2K1, MAP2K2, MAP2K3, MAP2K4, MAP2K6, MAP2K7,
MAPK1, MAPK14, MAPK8, MS4A2, NRAS, PDK1, PIK3CA, PIK3R1, PLA2G4A, PLCG1, PRKCA, RAC1, RAF1, SOS1, SYK, TNF, VAV3

Identifier: SMP0000358
